# Monkeypox virus Zaire-96-I-16 D18L (gene: D18L)

Organism: Homo sapiens
Source: Enrichr library Virus-Host PPI P-HIPSTer 2020
Set type: human proteins that interact, or are predicted to interact, with a virus or viral protein
Resource: http://phipster.org/

Genes (12):
UBC STAT3 UBD SUMO2 RAD23B LGALS3BP BAG3 APP EP300 HSPA4 HSPA5 HSPA8
